Relations of Homo sapiens POC1B in curated interaction databases, through Pathway Commons

POC1B interacts with ABRAXAS2 (BioGRID) [PMID 33961781]; ACACB (BioGRID) [PMID 37689310]; AIP (BioGRID) [PMID 37689310]; AKIP1 (BioGRID) [PMID 33961781]; ARG1 (BioGRID) [PMID 37689310]; ARHGEF28 (BioGRID) [PMID 37689310]; BAG2 (IntAct/BioGRID) [PMID 26638075]; BLOC1S4 (IntAct/BioGRID) [PMID 28514442, 33961781]; CAD (IntAct/BioGRID) [PMID 26638075]; CCDC107 (BioGRID) [PMID 33961781]; CCT2 (IntAct/BioGRID) [PMID 26638075, 28514442, 37689310]; CCT3 (IntAct/BioGRID) [PMID 28514442, 33961781]; CCT4 (IntAct/BioGRID) [PMID 28514442]; CCT5 (BioGRID) [PMID 37689310]; CDC37 (IntAct/BioGRID) [PMID 26638075, 37689310]; CEP135 (BioGRID) [PMID 34079125]; CEP44 (IntAct/BioGRID) [PMID 26638075, 32060285]; CEP63 (IntAct) [PMID 35709258]; CEP97 (BioGRID) [PMID 32060285]; CHTOP (BioGRID) [PMID 24981860]; CIP2A (IntAct/BioGRID) [PMID 26638075]; CLOCK (BioGRID) [PMID 37689310]; CLTC (IntAct/BioGRID) [PMID 26638075]; COG6 (IntAct/BioGRID) [PMID 28514442, 33961781]; COG7 (BioGRID) [PMID 33961781].
POC1B interacts with CORO1A (IntAct/BioGRID) [PMID 26186194, 28514442, 33961781]; CUL3 (BioGRID) [PMID 25011449]; CUL4A (IntAct/BioGRID) [PMID 17041588]; CUL4B (IntAct/BioGRID) [PMID 17041588]; DSG1 (BioGRID) [PMID 37689310]; EXOC4 (BioGRID) [PMID 33961781]; EXOC7 (IntAct/BioGRID) [PMID 28514442, 33961781]; FAM161A (BioGRID) [PMID 25018096]; FBXO28 (IntAct/BioGRID) [PMID 28514442, 33961781]; FLNA (BioGRID) [PMID 37689310]; FTL (BioGRID) [PMID 33961781]; GALNT4 (IntAct/BioGRID) [PMID 28514442, 33961781]; GLMN (BioGRID) [PMID 37689310]; HNRNPU (BioGRID) [PMID 26496610]; HSBP1 (IntAct/BioGRID) [PMID 28514442, 33961781]; IKZF1 (BioGRID) [PMID 33961781]; INSYN1 (BioGRID) [PMID 33961781]; KDM4A (IntAct/BioGRID) [PMID 24981860]; KMT5C (IntAct/BioGRID) [PMID 24981860]; LGALS1 (BioGRID) [PMID 37689310]; MIIP (IntAct/BioGRID) [PMID 26638075, 33961781]; NELL2 (IntAct/BioGRID) [PMID 28514442, 33961781]; NUDC (IntAct/BioGRID) [PMID 25036637, 26638075, 28514442, 33961781, 37689310]; OBSCN (BioGRID) [PMID 37689310]; PCCB (BioGRID) [PMID 37689310].
POC1B interacts with PCNT (BioGRID) [PMID 32060285]; PDIA6 (BioGRID) [PMID 37689310]; PELO (IntAct/BioGRID) [PMID 26638075, 33961781, 37689310]; PFDN1 (IntAct/BioGRID) [PMID 26638075]; PFDN2 (IntAct/BioGRID) [PMID 26638075, 33961781]; PFDN4 (IntAct/BioGRID) [PMID 26638075]; PFDN5 (IntAct/BioGRID) [PMID 26638075, 37689310]; PFDN6 (IntAct/BioGRID) [PMID 26638075, 37689310]; PIP4K2C (IntAct/BioGRID) [PMID 28514442, 33961781]; POC1A (IntAct/BioGRID) [PMID 26186194, 26638075, 28514442, 33961781]; POC5 (IntAct/BioGRID) [PMID 26638075, 37689310]; PRDX4 (BioGRID) [PMID 37689310]; RACK1 (BioGRID) [PMID 37689310]; RPS16 (BioGRID) [PMID 37689310]; RYBP (IntAct/BioGRID) [PMID 34316702]; SARM1 (IntAct/BioGRID) [PMID 28514442, 33961781]; SIL1 (IntAct/BioGRID) [PMID 28514442, 33961781]; SPRR1B (BioGRID) [PMID 24981860]; SRSF2 (IntAct/BioGRID) [PMID 26638075]; SUPT16H (IntAct/BioGRID) [PMID 26638075]; TACC1 (IntAct/BioGRID) [PMID 28514442, 33961781]; TCP1 (BioGRID) [PMID 37689310]; TDP1 (IntAct/BioGRID) [PMID 24981860]; TDRD3 (IntAct/BioGRID) [PMID 24981860]; TPM2 (IntAct/BioGRID) [PMID 28514442].
POC1B interacts with TUBA1A (BioGRID) [PMID 32060285]; TUBG1 (BioGRID) [PMID 32060285]; TYMS (IntAct/BioGRID) [PMID 26638075]; UNC45A (IntAct/BioGRID) [PMID 26638075]; VBP1 (IntAct/BioGRID) [PMID 26638075]; WASHC3 (IntAct/BioGRID) [PMID 28514442, 33961781]; WDR47 (IntAct/BioGRID) [PMID 28514442, 33961781]; ZNF598 (IntAct/BioGRID) [PMID 28514442, 33961781].